# imidazoleglycerol-phosphate synthase activity

Organism: Schizosaccharomyces pombe
Source: Gene Ontology annotations
Aspect: molecular function
Evidence codes: IBA biological aspect of ancestor; IEA electronic annotation

Catalysis of the reaction: phosphoribulosylformimino-AICAR-P + L-glutamine = D-erythro-imidazole-glycerol-phosphate + aminoimidazole carboxamide ribonucleotide + L-glutamate + 2 H+.

Genes annotated directly (1):
- his4 (imidazoleglycerol-phosphate synthase): enables, IEA; IBA

Identifier: GO:0000107
Synonyms: imidazole glycerol phosphate synthase activity; imidazoleglycerol phosphate synthase activity
Parent terms: is a pentosyltransferase activity
